nucleoside metabolic process (GO:0009116)
Mus musculus, miEAA, GO Annotations indirect mature

microRNAs (3):
- mmu-miR-1943-5p
- mmu-miR-1952
- mmu-miR-345-5p
